Organism: Homo sapiens
Source: Gene Ontology annotations
Aspect: biological process
Evidence codes: IEA electronic annotation; IMP mutant phenotype; TAS traceable author statement

Genes annotated directly (3):
- BCL2 (BCL2 apoptosis regulator): involved in, IEA
- DDX5 (DEAD-box helicase 5): involved in, IEA
- PPIA (peptidylprolyl isomerase A): involved in, IMP PMID:11250896; TAS PMID:7590732

Further genes annotated to more specific terms (75):
OAS3, ISG15, BANF1, FKBP6, SLPI, N4BP1, RAD23A, APOBEC3B, IFITM2, STAU1, ADARB1, ISG20, MAVS, DDB1, TOP2B, OASL, HACD3, APOBEC3C, TNIP1, APOBEC3H, PPIE, TOP2A, EIF2AK2, HMGA2, TRIM6,
ADAR, APOBEC3F, TNF, MX1, RSAD2, INPP5K, PABPC1, IFITM1, GBP7, ILF3, APOBEC3G, DDX3X, OAS2, SRPK1, CXCL8, IFIT5, APOBEC3D, PROX1, AICDA, CCL5, PLSCR1, IFI16, IFNL3, TARBP2, C9JQL5,
NOTCH1, BTBD17, SHFL, NR5A2, IFIT1, CD28, VAPB, IFIH1, PDE12, LARP1, ZC3HAV1, OAS1, IFITM3, APOBEC3A, RNASEL, SRPK2, PPID, ZNFX1, PPIH, BST2, PKN2, FAM111A, TMEM39A, CNOT7, IFNB1

GO term: regulation of viral genome replication
Any process that modulates the frequency, rate or extent of viral genome replication.
Identifier: GO:0045069
Parent terms: is a regulation of viral life cycle
Regulates: regulates viral genome replication
Child terms with annotated genes: positive regulation of viral genome replication (30); negative regulation of viral genome replication (49); regulation of single stranded viral RNA replication via double stranded DNA intermediate (13)
